# chitinase activity

Organism: Sus scrofa
Source: Gene Ontology annotations
Aspect: molecular function
Evidence codes: IBA biological aspect of ancestor; IEA electronic annotation

Catalysis of the hydrolysis of (1->4)-beta linkages of N-acetyl-D-glucosamine (GlcNAc) polymers of chitin and chitodextrins.

Genes annotated directly (4):
- CHIT1 (chitinase 1): enables, IBA; IEA
- CTBS (chitobiase): enables, IBA
- OVGP1 (oviductal glycoprotein 1): enables, IBA
- CHIA (chitinase acidic): enables, IBA; IEA

Shown not to apply (2):
- CHI3L1 (chitinase 3 like 1): enables, IBA
- CHI3L2 (chitinase 3 like 2): enables, IBA

Identifier: GO:0004568
Parent terms: is a hydrolase activity, hydrolyzing O-glycosyl compounds
Child terms with annotated genes: endochitinase activity (3)
